z disc
Homo sapiens, Harmonizome dataset GO Cellular Component Annotations 2015

Platelike region of a muscle sarcomere to which the plus ends of actin filaments are attached. (Gene Ontology, GO_0030018)

Link: http://amigo.geneontology.org/amigo/term/GO:0030018
Set type: cellular component

Genes (103):
ACTN1, ACTN2, ACTN4, ADRA1A, AHNAK2, AKAP4, ANK1, ANK2, ANK3, ATP2B4, BAG3, BIN1, BMP10, CACNA1C, CACNA1D, CAPN3, CASQ2, CAV3, CAVIN4, CRYAB, CSRP3, CTNNB1, DES, DMD, DNAJB6,
DST, FBP2, FBXL22, FBXO22, FBXO32, FHL2, FHL3, FHOD3, FKBP1A, FKBP1B, FLNB, FLNC, FRG1, GLRX3, HDAC4, HOMER1, HRC, HSPB1, IGFN1, ITGB1BP2, JPH1, JPH2, JUP, KCNA5, KCNE1,
KCNN2, KRT19, KRT8, KY, LDB3, MYH6, MYH7, MYL12A, MYL12B, MYL9, MYOT, MYOZ2, MYOZ3, MYPN, NEB, NEBL, NEXN, NOS1AP, OBSCN, OBSL1, PAK1, PALLD, PARVA, PARVB, PDE4B,
PDLIM3, PDLIM5, PGM5, PPP2R5A, PPP3CA, PPP3CB, PSEN1, PSEN2, RYR2, S100A1, SCN1A, SCN3B, SCN8A, SLC4A1, SLC8A1, SORBS2, SPHKAP, SPTAN1, SRI, SYNC, SYNE2, SYNPO2, SYNPO2L, TCAP, TRIM54,
TRIM63, TTN, XIRP2
